# positive regulation of necroptotic process (GO:0060545)

Organism: Homo sapiens
Source: miEAA, GO Annotations indirect mature

microRNAs (83):
- hsa-let-7a-5p
- hsa-miR-1225-3p
- hsa-miR-1225-5p
- hsa-miR-1229-5p
- hsa-miR-1253
- hsa-miR-125b-5p
- hsa-miR-128-3p
- hsa-miR-129-1-3p
- hsa-miR-129-2-3p
- hsa-miR-1301-3p
- hsa-miR-1303
- hsa-miR-130a-3p
- hsa-miR-130b-3p
- hsa-miR-149-5p
- hsa-miR-155-5p
- hsa-miR-193b-3p
- hsa-miR-21-5p
- hsa-miR-216b-5p
- hsa-miR-221-5p
- hsa-miR-223-3p
- hsa-miR-26b-5p
- hsa-miR-301a-3p
- hsa-miR-301b-3p
- hsa-miR-302a-3p
- hsa-miR-302b-3p
- hsa-miR-302c-3p
- hsa-miR-302d-3p
- hsa-miR-302e
- hsa-miR-30b-5p
- hsa-miR-30c-5p
- hsa-miR-31-5p
- hsa-miR-3123
- hsa-miR-3128
- hsa-miR-3189-3p
- hsa-miR-335-5p
- hsa-miR-339-5p
- hsa-miR-34a-5p
- hsa-miR-3529-5p
- hsa-miR-365a-5p
- hsa-miR-365b-5p
- hsa-miR-3666
- hsa-miR-372-3p
- hsa-miR-373-3p
- hsa-miR-375-3p
- hsa-miR-379-5p
- hsa-miR-3925-5p
- hsa-miR-4295
- hsa-miR-4451
- hsa-miR-4475
- hsa-miR-4536-5p
- hsa-miR-454-3p
- hsa-miR-4650-3p
- hsa-miR-4670-3p
- hsa-miR-4687-5p
- hsa-miR-4696
- hsa-miR-4775
- hsa-miR-4799-5p
- hsa-miR-484
- hsa-miR-519a-3p
- hsa-miR-519b-3p
- hsa-miR-519c-3p
- hsa-miR-520a-3p
- hsa-miR-520b-3p
- hsa-miR-520c-3p
- hsa-miR-520d-3p
- hsa-miR-520e-3p
- hsa-miR-555
- hsa-miR-577
- hsa-miR-580-3p
- hsa-miR-6077
- hsa-miR-6079
- hsa-miR-615-3p
- hsa-miR-619-3p
- hsa-miR-6770-5p
- hsa-miR-6779-3p
- hsa-miR-6809-5p
- hsa-miR-7-5p
- hsa-miR-708-5p
- hsa-miR-7851-3p
- hsa-miR-8073
- hsa-miR-874-3p
- hsa-miR-877-3p
- hsa-miR-93-3p
